decreased cardiomyocyte apoptosis
Mus musculus, Mouse Genome Informatics, Mammalian Phenotype annotations of single-gene genotypes

decrease in the number of cardiac muscle cells undergoing programmed cell death

Identifier: MP:0003223
Synonyms: decreased cardiac muscle cell apoptosis; reduced cardiac muscle cell apoptosis; reduced cardiomyocyte apoptosis
Parent terms: is a abnormal cardiomyocyte apoptosis; is a decreased apoptosis
Child terms with annotated genes: decreased fetal cardiomyocyte apoptosis (1)

Genes whose perturbation gives this phenotype (7):
- Acp1 (acid phosphatase 1, soluble): Acp1<Gt(RRK222)Byg>/Acp1<Gt(RRK222)Byg> PMID:26213100
- Bach1 (BTB and CNC homology 1, basic leucine zipper transcription factor 1): Bach1<tm1Igar>/Bach1<tm1Igar> PMID:16824198
- Bnip3 (BCL2/adenovirus E1B interacting protein 3): Bnip3<tm1Gwd>/Bnip3<tm1Gwd> PMID:17909626
- Mapk8 (mitogen-activated protein kinase 8): Mapk8<tm1Flv>/Mapk8<tm1Flv> PMID:16043490
- Mapk9 (mitogen-activated protein kinase 9): Mapk9<tm1Mka>/Mapk9<tm1Mka> PMID:16043490
- Mapkapk2 (MAP kinase-activated protein kinase 2): Mapkapk2<tm1Mgl>/Mapkapk2<tm1Mgl> PMID:15623425
- Ptpn11 (protein tyrosine phosphatase, non-receptor type 11): Ptpn11<tm1Bgn>/Ptpn11<tm1Bgn> PMID:15273746; Ptpn11<tm1Bgn>/Ptpn11<+> PMID:15273746

Further genes annotated to more specific terms (1):
- Trim29 (tripartite motif-containing 29)
